Disease: Enteropathy-Associated T-Cell Lymphoma
Species: Homo sapiens
Database: DisGeNET, all sources
UMLS: C0456889
Class: Neoplastic Process

Score 0.3 or more (1):
STAT5B

Score below 0.1, mostly text-mined (38):
ITGAE NCAM1 TRBV20OR9-2 GUCY2D MYC SOAT1 TP53 ABL1 ADRA1A ADRA2B BRS3 CD19 TNFRSF8 CDKN2A EDNRA GPR42 GZMB HLA-DQB1 HLA-DRB1 MATK MYO9B NOS1 NOS2 NOTCH1 SSTR4
TIA1 ZAP70 CDR3 LPAR2 NCR1 CLEC10A CXCR6 ISCU SETD2 RTEL1 TET2 ACKR3 H3P10
